dio2
Homo sapiens, Harmonizome dataset GeneRIF Biological Term Annotations

deiodinase, iodothyronine, type II. The protein encoded by this gene belongs to the iodothyronine deiodinase family. It activates thyroid hormone by converting the prohormone thyroxine (T4) by outer ring deiodination (ORD) to bioactive 3,3',5-triiodothyronine (T3). It is highly expressed in the thyroid, and may contribute significantly to the relative increase in thyroidal T3 production in patients with Graves disease and thyroid adenomas. This protein contains selenocysteine (Sec) residues encoded by the UGA codon, which normally signals translation termination. The 3' UTR of Sec-containing genes have a common stem-loop structure, the sec insertion sequence (SECIS), which is necessary for the recognition of UGA as a Sec codon rather than as a stop signal. Alternative splicing results in multiple transcript variants encoding different isoforms. [provided by RefSeq, Jul 2008] (NCBI Entrez Gene Database, 1734)

Set type: biological term
Association: gene-biological term associations from literature-supported statements describing functions of genes
Measurement: association by literature curation

Genes (13):
DIO2 NKX2-5 TPO GATA4 GPX1 EGF CEBPA TXNRD2 CEBPB TNF DIO1 PPARG CYP1A1
